Gene set: Lewy body dementia
Species: Homo sapiens
Database: Enrichr library Rare Diseases GeneRIF ARCHS4 Predictions
Set type: genes associated with a disease
Resource: https://www.ncbi.nlm.nih.gov/gene/about-generif

Genes (200):
ABCA2, ABR, ACAP3, ADAM11, ADGRB2, ADORA1, AGAP2, AGAP3, AIFM3, AK5, APLP1, ARF3, ARHGEF11, ARHGEF25, ARL8A, ASPNAT, ATP1A3, ATP2B2, ATP2B3, ATP6V0A1, ATXN7L3, B3GAT1, BCL2L2, BRSK1, BSN,
CA11, CABP1, CADM3, CALM1, CALM3, CAMK2A, CAMK2B, CAMKK2, CAMTA2, CASKIN1, CCK, CEND1, CHD5, CHN1, CHRM1, CLIP2, CLIP3, CLSTN3, CNTNAP1, CPLX1, CPLX2, CPNE6, DCTN1, DDN, DGKZ,
DIRAS1, DIRAS2, DLG4, DNAJB2, DNAJC5, DNAJC6, DNM1, EPB41L1, EPB41L3, FAIM2, FAM131B, FAM163B, FAM168A, FBXL16, FBXO41, GABARAPL1, GABBR1, GABRD, GAS7, GDI1, GNAO1, GNB1, GPRC5B, GRIN1, GRINA,
HCN2, HPCA, HPCAL4, IDS, IGSF8, IQSEC1, IQSEC2, IQSEC3, ITPK1, JPH3, KCNA2, KCNC1, KCNC3, KCNH3, KCNJ4, KCNJ9, KCNQ2, KCNS1, KCNT1, KIAA0513, KIF1A, KIF5A, KLC2, LGI3, LMTK1,
LMTK3, LYNX1, MAP1A, MAP3K10, MAPK8IP1, MAPK8IP2, MAPK8IP3, MAPRE3, MBP, MINK1, MTSS2, MTURN, NACC2, NAPB, NCDN, NCS1, NDFIP1, NDRG2, NDRG4, NGEF, NPTXR, NRGN, NRXN2, OLFM1, PACSIN1,
PAQR6, PCDHGC5, PDZD4, PHF24, PHYHIP, PI4KA, PIP5K1C, PLEKHB1, PLEKHM2, PNMA8B, PPFIA3, PPP1R9B, PPP2R2C, PPP2R5B, PPP3R1, PRKAR1B, PRNP, PSD, PTGDS, RAB3A, RAB6B, RALGDS, RAP1GAP, RASGRF1, RIMS3,
RP5-1187M17.10, RPH3A, RUNDC3A, SCAMP5, SCN1B, SEPTIN4, SEPTIN5, SIRPA, SLC12A5, SLC17A7, SLC1A2, SLC22A17, SLC25A23, SLC6A17, SLC6A7, SLC8A2, SNAP25, SNAP91, SNCB, SNPH, SPRYD3, SPTAN1, SPTBN4, STX1A, STX1B,
STXBP1, SULT4A1, SV2B, SYN1, SYN2, SYNGR1, SYP, SYT1, TEF, THRA, TMEM151A, TMEM151B, TMEM59L, TOLLIP, TOM1L2, TPPP, TUBB4A, UNC13A, UNC5A, VAMP2, VSNL1, WBP2, YWHAG, YWHAH, ZER1
